Organism: Gallus gallus
Source: Gene Ontology annotations
Aspect: molecular function
Evidence codes: IBA biological aspect of ancestor; IEA electronic annotation

Genes annotated directly (3):
- INPP5K (inositol polyphosphate-5-phosphatase K): enables, IEA
- INPP4B (inositol polyphosphate-4-phosphatase type II B): enables, IBA
- INPP4A (inositol polyphosphate-4-phosphatase type I A): enables, IBA

Further genes annotated to more specific terms (9):
INPP5D, INPP5J, INPPL1A, INPPL1B, OCRL, PTEN, PTPRQ, SYNJ1, SYNJ2

GO term: phosphatidylinositol trisphosphate phosphatase activity
Catalysis of the reaction: phosphatidylinositol trisphosphate + H2O = phosphatidylinositol bisphosphate + phosphate.
Identifier: GO:0034594
Parent terms: is a phosphatidylinositol phosphate phosphatase activity
Child terms with annotated genes: phosphatidylinositol-3,4,5-trisphosphate 3-phosphatase activity (2); phosphatidylinositol-3,4,5-trisphosphate 5-phosphatase activity (9)
